# acidosis

Organism: Mus musculus (genes given as human orthologs)
Source: Harmonizome dataset MPO Gene-Phenotype Associations
Set type: phenotype
Association: gene-phenotype associations from phenotyping studies of knockout mice
Measurement: association by various assays depending on phenotype

Abnormal acid accumulation or depletion of base. (Human Phenotype Ontology, HP_0001941)

Genes (22):
- ATP6V0A4 (ATPase H+ transporting V0 subunit a4)
- ATP6V1B1 (ATPase H+ transporting V1 subunit B1)
- CA2 (carbonic anhydrase 2)
- EDN2 (endothelin 2)
- ERCC1 (ERCC excision repair 1, endonuclease non-catalytic subunit)
- FOXI1 (forkhead box I1)
- KCNJ1 (potassium inwardly rectifying channel subfamily J member 1)
- MT-ND6 (mitochondrially encoded NADH dehydrogenase 6)
- NOS1 (nitric oxide synthase 1)
- OXCT1 (3-oxoacid CoA-transferase 1)
- REN (renin)
- RHCG (Rh family C glycoprotein)
- SLC12A1 (solute carrier family 12 member 1)
- SLC12A7 (solute carrier family 12 member 7)
- SLC26A7 (solute carrier family 26 member 7)
- SLC4A1 (solute carrier family 4 member 1 (Diego blood group))
- SLC4A4 (solute carrier family 4 member 4)
- SLC4A5 (solute carrier family 4 member 5)
- SLC9A3 (solute carrier family 9 member A3)
- SOD2 (superoxide dismutase 2)
- TMEM38B (transmembrane protein 38B)
- WNK4 (WNK lysine deficient protein kinase 4)

Link: http://www.informatics.jax.org/searches/Phat.cgi?id=MP:0003031
